transmembrane receptor protein tyrosine phosphatase activity
Homo sapiens, Harmonizome dataset GO Molecular Function Annotations 2023

Combining with a signal and transmitting the signal from one side of the membrane to the other to initiate a change in cell activity by catalysis of the reaction: protein tyrosine phosphate + H2O = protein tyrosine + phosphate. (Gene Ontology, GO_0005001)

Link: http://amigo.geneontology.org/amigo/term/GO:0005001
Set type: molecular function
Association: gene-molecular function associations from curated gene annotations
Measurement: association by literature curation

Genes (17):
PTPN6 PTPRA PTPRB PTPRC PTPRD PTPRE PTPRF PTPRG PTPRH PTPRK PTPRM PTPRN2 PTPRO PTPRR PTPRT PTPRU PTPRZ1
